# bone development

Organism: Homo sapiens
Source: Harmonizome dataset GO Biological Process Annotations 2015
Set type: biological process

The process whose specific outcome is the progression of bone over time, from its formation to the mature structure. Bone is the hard skeletal connective tissue consisting of both mineral and cellular components. (Gene Ontology, GO_0060348)

Genes (40):
STC1, PPIB, VKORC1, CADM1, HSD17B1, SPARC, BBX, SH3PXD2B, SULF1, FGF8, SPNS2, NPR2, WNT1, P3H1, IFT172, ASXL1, PTGER4, SRD5A2, ANKRD11, AMER1, SMAD5, FGFR2, ENG, SMAD1, SLC38A10,
CHAD, TRIM45, SETDB1, GNAS, DYM, TULP3, SULF2, NSD2, PLS3, MYOC, PAPSS2, MIGA2, SMAD9, BGLAP, PRPSAP2

Link: http://amigo.geneontology.org/amigo/term/GO:0060348
